Organism: Caenorhabditis elegans
Source: WormEnrichr library GO Cellular Component GeneRIF
Set type: genes linked to the term through PubMed papers that mention both

Genes (18):
apc-2, bicd-1, bub-3, cdk-1, cyb-3, dhc-1, dnc-1, fkb-6, gpr-1, gpr-2, klc-2, let-99, lin-5, mdf-1, mdf-2, puf-8, unc-116, unc-16

Gene list: cytoplasmic dynein complex (GO:0005868)
